Organism: Homo sapiens
Source: Enrichr library GO Biological Process 2026
Set type: genes annotated to a Gene Ontology biological process
Resource: http://www.geneontology.org/

Genes (16):
SFRP5, SPEF1, NKD1, DACT1, CSNK1E, SFRP4, ZNRF3, DAAM2, CSNK1D, SFRP1, WNT5B, RSPO3, NPHP3, RNF213, GPC3, LBX2

Gene list: Regulation of Non-Canonical Wnt Signaling Pathway (GO:2000050)
